NR4A3 (nuclear receptor subfamily 4 group A member 3)
Homo sapiens, ChEA3 tissue library, osteoblast

Content: genes co-expressed with the factor in samples of this tissue

Co-expressed genes (300):
NR4A2, ZC3H12C, FAM90A15, NR4A1, CACNA2D3, CHODL, RP11-549B18.3, RP13-644M16.5, CH507-236L23.5, RP1-93L7.4, RP11-511B7.1, RP11-622A1.1, RP11-960H2.2, SDC4P, TRBV6-5, AC092170.1, RP11-140K17.2, CSTP1, RPL36AP35, MAP3K8, CA6, BCL3, RPL29P28, RPL7AP25, GAPDHP72,
PLD5, SUMO2P3, ATP5MGP6, PI16, RP11-111E14.2, HMGB3P7, EDN3, RANBP9, RP11-274E7.1, RSL24D1P4, AF228730.8, RPTN, OLFML1, SYT1, TMEM50A, ADIRF, IRX4, RP11-214K3.5, CEBPE, RP4-791K14.2, SAV1, MUC5AC, GPRC5D, SLC30A1, OR7E36P,
RP11-815I22.1, C1GALT1P2, BMERB1, LHFPL2, GPRC5A, MTAPP2, RP11-266L9.3, ITGB7, AC004159.1, ASS1P6, KCND3, THPO, RP11-96C23.11, HMGB3P20, KRT14, CDC50B, RBP5, RPSAP66, BMS1P3, RBMS1, RP13-766D20.1, MTND4P15, KLF3, TRABD2B, STMN1P2,
MID1, HLA-DOB, SLC12A1, ZNF664, SLC9A5, FAAH, ADD3, PDE7B, GRIK3, NGEF, SDAD1P2, SPX, FDPSP3, MYLIP, MDFIC, DUTP1, KCTD12, SDHDP6, SCML2P2, SH3D19, CST2, FAM90A17, RP11-413E6.2, RP11-65B7.2, WBP11P1,
KLF4, AC087350.1, C5, PLEKHG4, QPCT, ALX3, SERPINB3, PBX1, RP11-357J22.1, MASP2, CBX3P2, GABRR3, RASSF2, PRDX3P1, KRT18P2, SIX6, SUB1P3, SH2D4A, GLIS2, RP11-266L9.6, NAB1, ITGBL1, RP11-613F22.6, CNTNAP2, RAET1E,
CPT1A, CYP21A2, RORB, DUTP6, SIK2, RP11-29B11.5, MFAP5, CAPNS1P1, EGFR, CCR7, IL11RA, RP11-655M14.14, RP11-395I6.1, OR10AE1P, KLF9, CMKLR1, RP11-291C6.1, FGF18, RP11-438L7.3, PAM, CRY2, PRKD3, MN1, ZMYND15, ELOCP2,
C11orf87, LMX1B, KLHL13, IRF1, DPRXP5, IGF1, MTND4P7, UGT1A6, PRSS30P, USP25, KLHDC9, RCBTB2, RP11-136I13.1, SHISAL1, PRRX1, NOD1, ADAM15, MEDAG, ZSWIM6, ZFP36L2, MNT, NUB1, CHMP1B, ABCC1, FLG,
LRRK2, ZIC4, RP11-844P9.2, CYP1B1, AC099799.1, RPL23AP91, RP11-131M6.3, SECISBP2, RNASEL, LAMA3, SETP8, PRRT2, RP3-455J7.3, TNS4, CTXN2, TNFAIP8, CTBP2P5, MOXD1, CHRD, XCL1, PLPP3, SIPA1L2, RP11-389C8.1, GOT2P1, TRBV5-4,
BIRC3, ARHGAP17, DEFB124, CD47, ZIC1, BTC, RPL35AP31, CD27, KRTAP3-1, RPS27P27, PKDCC, CALM1P2, RP11-223J6.1, CXCL16, WASL, AC004074.4, EIF4A1P3, RP11-96C23.12, RP11-435O11.5, SEMA3F, DCST2, LATS2, GHR, CACNA1C, RP11-545M17.2,
MOB3C, ZFP91, FGF14, KLK4, LRRC73, NFIL3, CARS1P2, TUBB1P1, PRLH, RPL22P18, IL18RAP, KCTD19, TNXB, KRT18P49, TRGV1, RP11-435I10.4, RP5-882O7.1, ACE, PTPRA, IFT57, RP11-19P22.10, RP4-592A1.4, ERAP1, CRYZP1, EGR3,
KCTD9P3, CFAP57, NFATC1, NPR1, DEFB108B, MTND3P16, FRMD4B, RP11-216P16.6, ADAMTS3, RP11-166N6.1, FAM107B, IGFBP5, MTCO3P16, TMEM100, LCMT1, SAP30L, FBXL7, TMEM200B, CYCSP40, CDC42EP2, HPD, PHF11, GABRB2, LINC03041, SETD6P1,
AC130360.7, SLC2A12, STK24, RP11-537E18.1, OVGP1, CICP23, FNBP1, JUNB, PLCD4, THAP12P1, EIF3KP1, NFE2L2, TREX2, HSPD1P21, HDAC4, AC006153.3, ZFYVE21, RP11-45P15.2, PEAK1, ULK2, DNM1P24, PHLPP1, SLC25A6P4, IRX5, GALNT1
